Disease: Frontalis muscle weakness
Species: Homo sapiens
Database: DisGeNET, all sources
UMLS: C1859438
Class: Finding

Score 0.1 to 0.3 (10):
- CHAT (choline O-acetyltransferase)
- COL13A1 (collagen type XIII alpha 1 chain)
- MYO9A (myosin IXA)
- SLC18A3 (solute carrier family 18 member A3)
- SLC25A1 (solute carrier family 25 member 1)
- SNAP25 (synaptosome associated protein 25)
- VAMP1 (vesicle associated membrane protein 1)
- SLC5A7 (solute carrier family 5 member 7)
- SYT2 (synaptotagmin 2)
- AGRN (agrin)
